Organism: Rattus norvegicus
Source: Rat Genome Database disease ontology annotations
Evidence codes: ISO sequence orthology

Genes annotated directly (1):
- Bmp2 (bone morphogenetic protein 2): ISO from CTD PMID:29800642

Disease: Right Ventricle Hypoplasia
Identifier: DOID:9004971
Synonyms: hypoplasia of the right ventricle; Isolated hypoplasia of the right ventricle; Isolated right ventricular hypoplasia; right ventricular hypoplasia
Parent terms: is a congenital heart disease
